Organism: Homo sapiens
Source: HGNC gene groups

Members (35):
- NSD2
- SMYD5 (SMYD family member 5)
- SETD1A
- SUV39H1 (SUV39H1 histone lysine methyltransferase)
- SETD3
- NSD1
- SETD5
- NSD3
- SMYD4
- SMYD1
- KMT2E (lysine methyltransferase 2E (inactive))
- SETMAR
- SETD1B
- EHMT1 (euchromatic histone lysine methyltransferase 1)
- KMT5C (lysine methyltransferase 5C)
- SMYD3
- EHMT2 (euchromatic histone lysine methyltransferase 2)
- ASH1L (ASH1 like histone lysine methyltransferase)
- KMT5A (lysine methyltransferase 5A)
- SETD9
- KMT2B (lysine methyltransferase 2B)
- SETD7
- KMT2C (lysine methyltransferase 2C)
- SETD4
- SMYD2
- KMT2A (lysine methyltransferase 2A)
- SETDB1
- SETDB2
- EZH2 (enhancer of zeste 2 polycomb repressive complex 2 subunit)
- SUV39H2 (SUV39H2 histone lysine methyltransferase)
- SETD2
- EZH1 (enhancer of zeste 1 polycomb repressive complex 2 subunit)
- KMT2D (lysine methyltransferase 2D)
- SETD6
- KMT5B (lysine methyltransferase 5B)

Further genes annotated to more specific terms (19):
- MECOM (MDS1 and EVI1 complex locus)
- PRDM1
- PRDM10
- PRDM11
- PRDM12
- PRDM13
- PRDM14
- PRDM15
- PRDM16
- PRDM2
- PRDM4
- PRDM5
- PRDM6
- PRDM7
- PRDM8
- PRDM9
- ZFPM1 (zinc finger protein, FOG family member 1)
- ZFPM2 (zinc finger protein, FOG family member 2)
- ZNF408 (zinc finger protein 408)

Gene group: SET domain containing (SET)
Identifier: HGNC group 1399
Parent terms: subgroup of Methyltransferase families grouped by structure
Child terms with annotated genes: PR/SET domain family (PRDM) (19)
